modification of postsynaptic structure
Mus musculus, Gene Ontology annotations

Any process that modifies the structure of a postsynapse.

Identifier: GO:0099010
Parent terms: is a modification of synaptic structure
Child terms with annotated genes: modification of postsynaptic actin cytoskeleton (13)
Aspect: biological process
Evidence codes: EXP inferred from experiment; IDA direct assay; IEA electronic annotation; IEP expression pattern; IMP mutant phenotype; ISO sequence orthology

Genes annotated directly (9):
- Cttn (cortactin): involved in, ISO; IEA
- Stau1 (staufen double-stranded RNA binding protein 1): involved in, ISO
- Drd1 (dopamine receptor D1): involved in, EXP (occurs in glutamatergic synapse; occurs in striatum) PMID:25258080; IDA (occurs in glutamatergic synapse; occurs in striatum) PMID:25258080
- Sarm1 (sterile alpha and HEAT/Armadillo motif containing 1): involved in, ISO; IEA
- Dlgap4 (DLG associated protein 4): involved in, IDA (occurs in glutamatergic synapse; occurs in hippocampal formation) PMID:30664629; IMP (occurs in glutamatergic synapse; occurs in hippocampal formation) PMID:30664629
- Rap1b (RAS related protein 1b): involved in, IDA PMID:26844834; IMP PMID:26844834
- Filip1 (filamin A interacting protein 1): involved in, IDA (occurs in glutamatergic synapse; occurs in cerebral cortex) PMID:25220605; IMP (occurs in glutamatergic synapse; occurs in cerebral cortex) PMID:25220605
- Dlgap3 (DLG associated protein 3): involved in, IDA (occurs in glutamatergic synapse; occurs in striatum) PMID:17713528; IEP (occurs in glutamatergic synapse; occurs in striatum) PMID:17713528; IMP (occurs in glutamatergic synapse; occurs in striatum) PMID:17713528
- Arhgap44 (Rho GTPase activating protein 44): involved in, IDA (occurs in hippocampal formation) PMID:23739967

Further genes annotated to more specific terms (12):
Abi3 Cabp1 Cap1 Cfl1 Ctnna2 Dixdc1 Itpka Pfn1 Pfn2 Sptb Wasf1 Wasf3
